# regulation of compound eye photoreceptor development (GO:0045314)

Organism: Drosophila melanogaster
Source: FlyEnrichr library GO Biological Process GeneRIF Predicted zscore
Set type: genes predicted for the term from their co-expression with genes already linked to it

Genes (126):
Nrx-IV, dpp, Dad, shg, ci, numb, PlexB, Gli, Nrg, N, ptc, B-H2, B-H1, Lac, Ptp10D, sas, Tollo, mid, Cirl, psq, PKD, sdk, bou, dally, gl,
ed, E(spl)m7-HLH, ss, lbl, bowl, hh, Ance, E(spl)m8-HLH, so, nkd, Cad99C, fz2, mth, drl, robo2, Ser, fj, fng, noc, grh, shf, crb, Inx3, tnc, en,
br, vari, fw, exd, pyd, rn, mav, klar, comm, trn, ds, pk, dlp, sn, sinu, knk, tara, fz, fra, 18w, hid, CBP, sano, Hsp27, CtBP,
EcR, ec, ogre, Cad96Ca, emc, dac, Sema2b, gukh, Wnt5, ara, hth, ato, eyg, qsm, Act5C, grn, TBPH, salm, hbs, mirr, rols, stan, Eph, Dll, Dlish,
magu, esn, heph, Toll-7, ths, rst, Inx2, uif, Delta, ihog, Fas3, eya, tkv, Egfr, ft, wnd, gogo, kkv, jing, wit, AGO1, wg, salr, ab, Psi,
Lrt
